Set: MP_ABSENT_LATERAL_SEMICIRCULAR_CANAL
Species: Mus musculus
Database: MSigDB 2026.2.Mm, Mammalian Phenotype Ontology
Description: absence of the lateral long bony tube of the labyrinth that is involved in the sense of balance
Exact source: MP:0003161

Members (13):
Hmx3, Ntn1, Bmp4, Gbx2, Six1, Tbx1, Zeb1, Otx1, Gli3, Fign, Shh, Chd7, Eya1
